microRNA set: BRD7
Species: Homo sapiens
Database: miEAA, TransmiR Transcription factors precursor

microRNAs (7):
- hsa-mir-10396a
- hsa-mir-23a
- hsa-mir-27a
- hsa-mir-24-2
- hsa-mir-141
- hsa-mir-4485
- hsa-mir-3648-2
